Organism: Homo sapiens
Source: Harmonizome dataset DISEASES Text-mining Gene-Disease Association Evidence Scores
Set type: disease
Association: gene-disease associations from automated text-mining of biomedical literature
Measurement: association by text-mining

Genes (141):
ALB, ADH1B, F2, CYP2E1, CD79A, ADH4, PNPLA3, NCALD, ALDH2, EFCAB5, TF, ALLC, ADH1A, GOT2, GGT1, GOT1, NOSIP, SHBG, ALPG, ALPP, ALPL, TNF, AFP, ADH7, NKIRAS2,
TTR, NOSTRIN, TRH, REN, LCAT, INS, CABIN1, GCG, PEMT, IL6, GSTM1, NCAN, PEX5, APOA2, SOD2, SERPINA7, GPX1, HP, HPR, SULT1A3, SLCO1B3, ALDH1B1, GPX5, GPX4, BCHE,
HFE, CYP2A6, DPF2, HLA-A, SLC4A3, CAT, ICAM1, TCN1, TDP2, GRB2, PLOD1, GC, AASS, CRP, BORA, CCK, ALDH1L1, TGFB1, CD58, SIGMAR1, IL1B, BCL2L2, IL10, EHMT1, NPPA,
PLG, IL2, TNFRSF9, IGLV2-8, TRAPPC9, SERPINF2, SRI, CHI3L1, SULT1A4, TANK, SERPINC1, PIGA, G3BP1, CXCL8, CP, HAMP, CYP4A11, LEP, SERPIND1, PTP4A1, TMBIM6, GPR148, CES2, COL14A1, SGTA,
CD4, SST, GDA, CYP1A2, DYNLL1, IFNGR2, F11, NAT2, ESM1, SELE, BLVRA, ADSS2, MAT2A, IL2RB, APOA1, NOX5, ADA, ZBTB48, IGF1, MANBA, FN1, ANXA6, GPC3, CGA, GABRG2,
TFRC, SH3BP2, MLN, OPTN, PGD, BCL2A1, CENPF, KHDRBS3, SUOX, CALCA, ANXA3, PDHX, FTL, FTH1, PRL, CHMP2A

Gene list: alcoholic liver cirrhosis
